OAS2
Homo sapiens, Harmonizome dataset NURSA Protein-Protein Interactions

2'-5'-oligoadenylate synthetase 2, 69/71kDa. This gene encodes a member of the 2-5A synthetase family, essential proteins involved in the innate immune response to viral infection. The encoded protein is induced by interferons and uses adenosine triphosphate in 2'-specific nucleotidyl transfer reactions to synthesize 2',5'-oligoadenylates (2-5As). These molecules activate latent RNase L, which results in viral RNA degradation and the inhibition of viral replication. The three known members of this gene family are located in a cluster on chromosome 12. Alternatively spliced transcript variants encoding different isoforms have been described. [provided by RefSeq, Jul 2008] (NCBI Entrez Gene Database, 4939)

Link: http://www.ncbi.nlm.nih.gov/gene/4939
Set type: interacting protein
Association: protein-protein associations by co-occurrence of proteins in complexes recovered using IP-MS
Measurement: protein complex by immuno-precipitation followed by mass spectrometry

Genes (5):
TRMU, NEB, LRCH2, PLEKHG3, MYO18B
